RNA polymerase III cis-regulatory region sequence-specific DNA binding
Homo sapiens, Harmonizome dataset GO Molecular Function Annotations 2023

Link: http://amigo.geneontology.org/amigo/term/GO:0000992
Set type: molecular function
Association: gene-molecular function associations from curated gene annotations
Measurement: association by literature curation

Genes (8):
RPTOR, SNAPC4, MTOR, ZFP36L1, SNAPC3, ZFP36L2, MAF1, GTF3C5
